Transcription factor: ZNF213 (zinc finger protein 213)
Species: Homo sapiens
Database: ChEA3 tissue library, hematopoietic
Content: genes co-expressed with the factor in samples of this tissue

Co-expressed genes (300):
ADCY2, NOTO, HTN1, MS4A10, ACKR2, CYP4F8, SLC28A2, GGT6, SSTR2, MOGAT3, DRAXIN, AC016712.1, TCF23, TFAP4, RP13-198D9.4, FER1L4, NPFFR1, MAS1, DENND2A, SULT2A1, NPTXR, SAMD5, LRMDA, ZNF843, P2RX5-TAX1BP3,
HECW1, KCNK3, AC073065.3, PRKN, A1BG, HMCN2, PDE4C, RIMS2, CA5A, RP11-231P20.2, TAC4, CFAP221, AL049794.1, SLC30A2, HAP1, ACBD7, HTR1D, IGFL1P2, RP11-597G23.1, CTC-543D15.1, MYH7B, WBP2NL, ARHGEF4, PCDHA5, PLA2G4C,
CCDC27, CA6, POPDC1, ANKS1B, FLT3LG, RP11-58E21.1, RP11-260A9.1, CCBE1, TLCD2, PLXNA3, RP11-382D8.5, WTIP, RERG, MTCYBP10, DENND2C, CPT1C, ADAM29, RP11-44F14.1, OR13I1P, FFAR4, GALNT9, CHST6, GTF2IRD2, BMPR1A, TUBB4BP1,
RP1-296G17.3, HMGB1P39, ZNF969P, PLPP2, RP11-70K10.2, ASB18, RP11-820K3.3, CD209, MRPS17P5, ZNF382, YWHAQP5, KLHL35, KRTAP19-3, CBX3P2, CLCN2, RP11-339B9.1, TIPE3, EFCAB6, AKAP19, RAB42, VN1R6P, PPARG, KCTD19, PCDHB1, TMC2,
CA13, HNRNPH1, PCDHA4, TMEM130, CCDC40, RP11-585K6.2, SLC29A4, Z97634.3, RP11-421N10.1, DACT3, RP11-1072C15.7, SEC14L6, SCIN, SH2D3A, CHRNB4, TSLIG3C, GLB1L3, ZNF483, PRSS59P, LGI1, HES2, SLC1A2, MARVELD3, TPMT, SLC1A6,
RP5-961K14.2, USHBP1, OR2A41P, TTC16, PSMD10P2, WNT9B, STMND1, CFAP57, KIAA2012, SYP, HSPA4L, PTGR1, HAMP, TSPAN10, RPS6P20, GHR, SALL4P1, AC005176.2, AC009967.3, SLC51A, S1PR3, PIGR, SLC47A1, KCNH6, PRELP,
DNAJC22, AL132640.1, CFAP74, FOXI3, SVOP, CLMN, TMEM120B, CYP3A43, MAPK13, FBXO48, MTCO1P25, AC104297.1, ZNF793, TRA2A, TNNT2, FBXW10, VSTM4, MIR9-1HG, ADH1B, SEPTIN4, IQANK1, FITM2, AC007389.2, NPFFR2, RPS11P6,
PRR27, DNAJC18, RP1-107N3.1, RP11-809N15.3, TYRO3, CATSPERB, RNF207, NR1I3, RP1-34L19.1, SLC7A14, EML1, FBXO27, GALNT16, PHYHD1, TNIP3, FER1L5, NRXN3, PCDHA10, C5AR2, C3orf70, LEP, MAST1, SLC52A1, TRPV3, NPHP1,
ATCAY, IYD, AKR1D1, PTPN3, SERPINA12, NANOG, KIR3DX1, SIM2, TRMT10B, RP11-52B19.10, CYP17A1, FAM110D, NDE1P2, FFAR2, RPL15P3, RP11-15G8.1, DOCK8-AS1, CFHR1, VSNL1, AC012454.4, ADRB3, OLAH, SCN3B, LIX1, CYP2B7P,
FFAR1, C6orf132, MRPS17P1, CLDN4, CEP76, RSPH10B2, HMGB1P8, SYNPO2L, HOGA1, ACOXL, LRRC74BNL, FAM177A1, ZNF713, PRSS27, ABCB5, MOBP, TNNI1, KREMEN1, ATP6V0D2, DNAL1, CX3CL1, PCDHGA8, CORIN, GBP6, GPM6BP3,
BCL2L15, GTF2IRD1, RP11-347C12.3, CDHR3, SLC16A10, OPA3, LCTL, AC110926.4, RSPH10B, PLEKHH3, SLC44A3-AS1, TMEM145, XKR4, P3H4, PROM2, LINC03042, MCMDC2, SLC33A1, IPO5P1, SYNE4, ODAPH, UPB1, RP11-169L17.3, RPLP0P2, NOS3,
DNAH7, RP11-428G5.7, BNIP3P34, PAEP, PAK4, ZNF526, MKRN9P, CTF1, LRRC56, NANOGP1, PDCL3P3, CLNK, TMEM191C, CREG2, LRRC74B, APBA3, KIF19, MLPH, RP13-130D24.1, SPATA17, FLJ42102, BNIP3P28, RP5-859M6.1, TTC22, RP11-390M11.1
